microRNA: hsa-miR-3115
Species: Homo sapiens
Database: DIANA-TarBase v9

Targets supported by HITS-CLIP (16):
- ASH1L (ASH1 like histone lysine methyltransferase)
- ATF7IP (activating transcription factor 7 interacting protein)
- CADM4 (cell adhesion molecule 4)
- CELSR3 (cadherin EGF LAG seven-pass G-type receptor 3)
- ITM2B (integral membrane protein 2B)
- MAPK1IP1L (mitogen-activated protein kinase 1 interacting protein 1 like)
- MLLT3 (MLLT3 super elongation complex subunit)
- PEA15 (proliferation and apoptosis adaptor protein 15)
- PPP1CC (protein phosphatase 1 catalytic subunit gamma)
- RREB1 (ras responsive element binding protein 1)
- SLC40A1 (solute carrier family 40 member 1)
- SMARCA2 (SWI/SNF related BAF chromatin remodeling complex subunit ATPase 2)
- TSG101 (tumor susceptibility 101)
- ZCCHC8 (zinc finger CCHC-type containing 8)
- ZFP36L2 (ZFP36 like 2 zinc finger CCCH-type)
- ZNF704 (zinc finger protein 704)

Targets supported by PAR-CLIP (7):
- ATF7 (activating transcription factor 7)
- BAX (BCL2 associated X, apoptosis regulator)
- CCNK (cyclin K)
- FBXW7 (F-box and WD repeat domain containing 7)
- FMR1 (fragile X messenger ribonucleoprotein 1)
- NDUFAF6 (NADH:ubiquinone oxidoreductase complex assembly factor 6)
- SPTSSB (serine palmitoyltransferase small subunit B)
